microRNA set: mmu05320 Autoimmune thyroid disease
Species: Mus musculus
Database: miEAA, miRWalk Pathways mature

microRNAs (5):
- mmu-miR-21a-5p
- mmu-miR-223-3p
- mmu-miR-466l-3p
- mmu-miR-324-3p
- mmu-miR-146a-5p
